Organism: Homo sapiens
Source: ChEA3 tissue library, all tissues
Content: genes co-expressed with the factor in samples of this tissue

Co-expressed genes (300):
ADRM1, SRM, KLF16, RNH1, UBTD1, GNB2, AKT1S1, DRAP1, CFL1, CDC37, RAB1B, JOSD2, NELFB, CDC34, RBM42, RAB5C, MRPL12, CCDC124, RP11-88I21.1, TMEM250, PRELID1, AURKAIP1, NR1H2, CYC1, SLC52A2,
RAB35, TSPO, KHDC1L, CLPP, CORO1B, PPP1R14B, GPAA1, TSSC4, SGTA, CCDC85B, GIPC1, SCYL1, CLTA, NCLN, TRIP6, TWF2, PHLDA2, XAB2, SZRD1, IMPDH1, ZNF787, CLPTM1, TSPAN4, FAM174C, GET3,
TPD52L2, BAK1, AMDHD2, LMNA, FOXR1, POLR2E, ISOC2, SSNA1, PKN1, AP1S1, BSG, DPRX, TNFRSF12A, ZNF280A, ATP6V0C, MRPL41, CTDNEP1, HGS, HSPBP1, MRPL4, HSF1, DUXA, RAVER1, BAX, CHMP1A,
MYDGF, SNRPB, DAPK3, TRMT61A, RPL28, YKT6, AP2S1, OAZ1, GPX1, TMUB1, LGALS1, SDF4, TMED9, FASTK, CCDC106, LMF2, UBE2M, UBE2S, RPUSD1, ZYX, CENPB, ATAD3A, DDX49, DDX54, RHOC,
ZNF865, AP2M1, HMGA1, CPTP, PUF60, NUCB1, KHDC1P1, ATG9A, NOC4L, PRAMEF18, SCAF1, RNF126, PES1, MRPS2, NACC1, ADISSP, ARF1, KCTD5, PPP4C, PRPF19, RPL18, HM13, GRINA, EIF4H, EDF1,
PRKCSH, FAM50A, RPL8, NPM3, SENP3, FLOT1, PSMD8, EIF3G, REXO1, TRIM28, SF3A2, PTGES2, COPE, BIK, EIF5A, PSMD2, PNPLA6, MAF1, EVA1B, PRAMEF19, SLC39A13, MRPL28, MTCH1, LONP1, MED25,
CCDC86, ARGFX, IRAK1, WDR5, APH1A, NAA10, KEAP1, POLRMT, BAG6, RPS9, SEC61A1, DOLK, H2AX, SF3B4, PTPA, CHCHD2, ERF, FOSL1, GPX4, RALY, POLD2, RPS5, NME2, RABAC1, PLOD3,
SART1, TUFM, TRAPPC3, PRAMEF27, KIAA2013, WDR18, SLC27A4, WDR1, VARS1, MLF2, CAPNS1, ELK1, TFE3, HMG20B, DCAF15, OVCA2, EMD, GUK1, ADAM15, PFN1, MRPS34, MBD3, PLP2, YIF1B, DDA1,
SLC4A2, REXO4, PTBP1, WDR46, OGFR, MAP2K2, DYNC2I2, TUBB4B, SCAMP3, RPS6KA4, PRAMEF20, PLEKHM2, GIP, MRPS12, IFRD2, CDK16, CHERP, SURF4, SLC35B2, ELOF1, PDLIM7, STRN4, SNRPA, CCDC137, ABCD1,
ARF5, TRAF7, CTU2, SLC25A1, FARSA, RER1, PPP5C, CAVIN3, TOMM40, GRN, DAP, DOHH, PPP6R1, ZC3H3, LRRC59, NUDC, PPP1R35, RUVBL2, GPS1, PLIN3, TAF6, THAP7, SNX17, CTB-25J19.1, BABAM1,
CLTB, CDC42EP1, TEAD4, SMARCB1, TRMT1, SH3BP5L, POLR3H, RRS1, RAB11B, TMEM109, B4GALT7, PPAN, CDIPT, KCTD17, BORCS6, HPCAL1, ZNF580, UBL4A, CD151, FADD, PGAM1, STUB1, FLII, ARL6IP4, YDJC,
SYDE1, RRP9, RANGAP1, XAGE1A, TMEM256-PLSCR3, HOMER3, PPIF, TESK1, UBXN1, ZNF296, SHKBP1, SPINDOC, RIC8A, ATP13A1, HSD17B10, SQSTM1, CHPF2, NDUFS8, KDELR1, HDGFL1, MAP1S, CD320, YIF1A, USP5, E2F1

Transcription factor: SNAPC2 (small nuclear RNA activating complex polypeptide 2)
